GO term: negative regulation of lamellipodium morphogenesis
Species: Rattus norvegicus
Database: Gene Ontology annotations
Description: Any process that stops, prevents or reduces the frequency, rate or extent of lamellipodium morphogenesis.
Identifier: GO:2000393
Parent terms: is a negative regulation of developmental process; is a negative regulation of lamellipodium organization; is a regulation of lamellipodium morphogenesis
Regulates: negatively regulates lamellipodium morphogenesis
Aspect: biological process
Evidence codes: IMP mutant phenotype; ISO sequence orthology

Genes annotated directly (3):
- Arpin (actin-related protein 2/3 complex inhibitor): involved in, ISO
- Coro1b (coronin 1B): involved in, IMP (occurs in vascular associated smooth muscle cell) PMID:22619279
- Kank1 (KN motif and ankyrin repeat domains 1): involved in, ISO
